atrium cardiac muscle
Mus musculus, Alliance of Genome Resources curated wild-type expression

Identifier: EMAPA:32746
Parent terms: part of heart atrium; part of cardiac muscle tissue
Child terms with annotated genes: common atrial chamber cardiac muscle (53); left atrium cardiac muscle (20); right atrium cardiac muscle (13)
Aspect: anatomical structure

Genes expressed here (126):
- Meis1 (Meis homeobox 1): (TS28, knock-in reporter) PMID:39691060; (TS24, knock-in reporter) PMID:39691060; 1 more
- Meox2 (mesenchyme homeobox 2): (TS20, RNA in situ) PMID:9118475
- Cacnb4 (calcium channel, voltage-dependent, beta 4 subunit): (TS23, immunohistochemistry) PMID:15108317
- Klf13 (Kruppel-like transcription factor 13): (TS28, immunohistochemistry) PMID:17053787
- Fgf12 (fibroblast growth factor 12): (TS20, RNA in situ) PMID:9232594
- Mov10l1 (Mov10 like RISC complex RNA helicase 1): (TS23, RNA in situ) PMID:11397016
- Tgfbr1 (transforming growth factor, beta receptor I): (TS22, immunohistochemistry) PMID:9879710; (TS23, immunohistochemistry) PMID:9879710; 4 more
- Kcnk3 (potassium channel, subfamily K, member 3): (TS17, immunohistochemistry) PMID:16145663
- S100a1 (S100 calcium binding protein A1): (TS25, RNA in situ) PMID:11108964; (TS22, RNA in situ) PMID:11108964; 6 more
- Cdhr1 (cadherin-related family member 1): (TS22, RNA in situ) PMID:16894625
- Etv5 (ets variant 5): (TS23, RNA in situ) PMID:9285689
- Hacd1 (3-hydroxyacyl-CoA dehydratase 1): (TS19, RNA in situ) PMID:10644438
- Myl7 (myosin, light polypeptide 7, regulatory): (TS16, RNA in situ) PMID:9892427; (TS18, immunohistochemistry) PMID:17947796; 3 more
- Des (desmin): (TS15, immunohistochemistry) PMID:9285645
- Stc1 (stanniocalcin 1): (TS19, immunohistochemistry) PMID:10810309
- Cdh2 (cadherin 2): (TS22, immunohistochemistry) PMID:33891897; (TS15, immunohistochemistry) PMID:9240562
- Rapgef5 (Rap guanine nucleotide exchange factor (GEF) 5): (TS23, RNA in situ) PMID:31163262; (TS22, RNA in situ) PMID:31163262
- Cracd (capping protein inhibiting regulator of actin): (TS28, RNA in situ) PMID:31234534
- Col1a2 (collagen, type I, alpha 2): (TS26, immunohistochemistry) PMID:17029294
- Ntn1 (netrin 1): (TS19, RNA in situ) PMID:40578544; (TS20, RNA in situ) PMID:40578544
- Zfpm2 (zinc finger protein, multitype 2): (TS21, RNA in situ) PMID:10330188
- Meis2 (Meis homeobox 2): (TS28, immunohistochemistry) PMID:39691060
- Gaa (glucosidase, alpha, acid): (TS24, RNA in situ) PMID:10233847
- Tnnt3 (troponin T3, skeletal, fast): (TS22, RNA in situ) PMID:26411676
- Dok5 (docking protein 5): (TS28, immunohistochemistry) PMID:19800350; (TS21, immunohistochemistry) PMID:19800350; 1 more
- Gata6 (GATA binding protein 6): (TS19, RNA in situ) PMID:19084512; (TS19, immunohistochemistry) PMID:14516673; 2 more
- Itgb1 (integrin beta 1 (fibronectin receptor beta)): (TS21, RNA in situ) PMID:9019241
- Kcne1 (potassium voltage-gated channel, Isk-related subfamily, member 1): (TS15, RNA in situ) PMID:11557234
- Vegfb (vascular endothelial growth factor B): (TS17, RNA in situ) PMID:10340753; (TS23, RNA in situ) PMID:10340753; 10 more
- Speg (SPEG complex locus): (TS24, knock-in reporter) PMID:19118250
- Pcna (proliferating cell nuclear antigen): (TS19, immunohistochemistry) PMID:16709898
- Mir1a-2 (microRNA 1a-2): (TS22, RNA in situ) PMID:21643937
- Tbx20 (T-box 20): (TS20, immunohistochemistry) PMID:21586270; (TS17, immunohistochemistry) PMID:21586270; 2 more
- Itga6 (integrin alpha 6): (TS23, immunohistochemistry) PMID:9019241; (TS21, immunohistochemistry) PMID:9019241; 1 more
- Scpep1 (serine carboxypeptidase 1): (TS23, immunohistochemistry) PMID:16461364; (TS28, immunohistochemistry) PMID:16461364; 2 more
- Gtf2ird1 (general transcription factor II I repeat domain-containing 1): (TS28, knock-in reporter) PMID:17239664
- Kcnq1 (potassium voltage-gated channel, subfamily Q, member 1): (TS17, RNA in situ) PMID:11557234; (TS15, immunohistochemistry) PMID:11557234; 9 more
- Dag1 (dystroglycan 1): (TS19, immunohistochemistry) PMID:17676646
- Myh7 (myosin, heavy polypeptide 7, cardiac muscle, beta): (TS16, RNA in situ) PMID:9892427; (TS15, immunohistochemistry) PMID:9892427
- Isl1 (ISL1 transcription factor, LIM/homeodomain): (TS18, immunohistochemistry) PMID:17947796
- Shroom3 (shroom family member 3): (TS21, knock-in reporter) PMID:40920782; (TS27, knock-in reporter) PMID:40920782; 9 more
- Dkk3 (dickkopf WNT signaling pathway inhibitor 3): (TS28, RNA in situ) PMID:10570958
- Hmgn2 (high mobility group nucleosomal binding domain 2): (TS25, RNA in situ) PMID:9727833
- Cav3 (caveolin 3): (TS18, RNA in situ) PMID:10835421
- Vegfa (vascular endothelial growth factor A): (TS17, RNA in situ) PMID:11290292
- Igsf8 (immunoglobulin superfamily, member 8): (TS20, RNA in situ) PMID:12595239
- Tnni3 (troponin I, cardiac 3): (TS17, RNA in situ) PMID:16709898
- Nbn (nibrin): (TS22, RNA in situ) PMID:10915761
- Cxcl12 (C-X-C motif chemokine ligand 12): (TS23, immunohistochemistry) PMID:19462459; (TS27, immunohistochemistry) PMID:19462459; 1 more
- Myl2 (myosin, light polypeptide 2, regulatory, cardiac, slow): (TS24, RNA in situ) PMID:9892427
- Abhd2 (abhydrolase domain containing 2): (TS28, knock-in reporter) PMID:15721306
- Tbx5 (T-box 5): (TS19, RNA in situ) PMID:11520674; (TS19, RNA in situ) PMID:19084512; 1 more
- Cryab (crystallin, alpha B): (TS20, RNA in situ) PMID:8989522
- Gjc1 (gap junction protein, gamma 1): (TS16, RNA in situ) PMID:10381888
- Cthrc1 (collagen triple helix repeat containing 1): (TS22, immunohistochemistry) PMID:16678498
- Atoh8 (atonal bHLH transcription factor 8): (TS24, knock-in reporter) PMID:23836893
- Mir1a-1 (microRNA 1a-1): (TS22, RNA in situ) PMID:21643937
- Erbb4 (erb-b2 receptor tyrosine kinase 4): (TS15, RNA in situ) PMID:7477376
- Gata5 (GATA binding protein 5): (TS15, RNA in situ) PMID:9119112
- Ctnna3 (catenin alpha 3): (TS22, immunohistochemistry) PMID:33891897
- Lama1 (laminin, alpha 1): (TS19, immunohistochemistry) PMID:17676646
- Col8a2 (collagen, type VIII, alpha 2): (TS23, immunohistochemistry) PMID:1847345
- Itga7 (integrin alpha 7): (TS21, RNA in situ) PMID:9019241
- Kcnh2 (potassium voltage-gated channel, subfamily H (eag-related), member 2): (TS24, immunohistochemistry) PMID:11557234
- Tgfb1 (transforming growth factor, beta 1): (TS20, immunohistochemistry) PMID:15305298; (TS15, immunohistochemistry) PMID:7485998; 1 more
- Nppa (natriuretic peptide type A): (TS27, RNA in situ) PMID:23314057
- Col8a1 (collagen, type VIII, alpha 1): (TS23, immunohistochemistry) PMID:1847345
- Actn2 (actinin alpha 2): (TS20, immunohistochemistry) PMID:23351706; (TS17, immunohistochemistry) PMID:23351706; 1 more
- Tgfb2 (transforming growth factor, beta 2): (TS21, immunohistochemistry) PMID:11830573; (TS20, immunohistochemistry) PMID:11830573
- Cacna1c (calcium channel, voltage-dependent, L type, alpha 1C subunit): (TS26, immunohistochemistry) PMID:15108317
- Pald1 (phosphatase domain containing, paladin 1): (TS22, immunohistochemistry) PMID:22354871
- Pam16 (presequence translocase-asssociated motor 16): (TS20, immunohistochemistry) PMID:12704206
- Sln (sarcolipin): (TS28, RNA in situ) PMID:22411552
- Col1a1 (collagen, type I, alpha 1): (TS26, immunohistochemistry) PMID:17029294
- Inhba (inhibin beta-A): (TS18, RNA in situ) PMID:9707328
- Plagl1 (pleiomorphic adenoma gene-like 1): (TS19, RNA in situ) PMID:14745959
- Corin (corin, serine peptidase): (TS28, RNA in situ) PMID:10329693; (TS23, RNA in situ) PMID:10329693
- Matr3 (matrin 3): (TS27, knock-in reporter) PMID:25574029
- Ldb3 (LIM domain binding 3): (TS20, RNA in situ) PMID:10391924; (TS22, RNA in situ) PMID:10391924
- Ankrd1 (ankyrin repeat domain 1): (TS23, RNA in situ) PMID:9278441; (TS24, RNA in situ) PMID:9278441
- Myh7b (myosin, heavy chain 7B, cardiac muscle, beta): (TS20, RNA in situ) PMID:22422726; (TS19, RNA in situ) PMID:22422726
- Gata4 (GATA binding protein 4): (TS19, immunohistochemistry) PMID:31120883; (TS19, RNA in situ) PMID:19084512; 1 more
- Emilin1 (elastin microfibril interfacer 1): (TS19, RNA in situ) PMID:12475644
- Atp1a1 (ATPase, Na+/K+ transporting, alpha 1 polypeptide): (TS23, RNA in situ) PMID:8203495; (TS24, RNA in situ) PMID:8203495
- Etv4 (ets variant 4): (TS23, RNA in situ) PMID:9285689
- Mest (mesoderm specific transcript): (TS19, RNA in situ) PMID:12242721
- Prss50 (serine protease 50): (TS24, immunohistochemistry) PMID:29842883
- Hcn4 (hyperpolarization-activated, cyclic nucleotide-gated K+ 4): (TS22, immunohistochemistry) PMID:33891897; (TS28, immunohistochemistry) PMID:39691060
- Atp1a3 (ATPase, Na+/K+ transporting, alpha 3 polypeptide): (TS24, RNA in situ) PMID:8203495
- Hspa5 (heat shock protein family A (Hsp70) member 5): (TS21, immunohistochemistry) PMID:10926097; (TS19, immunohistochemistry) PMID:10926097; 3 more
- Gja5 (gap junction protein, alpha 5): (TS24, immunohistochemistry) PMID:31284824; (TS17, RNA in situ) PMID:9285645; 5 more
- Mga (MAX gene associated): (TS17, knock-in reporter) PMID:29066359
- Ntrk3 (neurotrophic tyrosine kinase, receptor, type 3): (TS15, immunohistochemistry) PMID:8841198
- Slc8a1 (solute carrier family 8 (sodium/calcium exchanger), member 1): (TS15, immunohistochemistry) PMID:11458386
- Aimp1 (aminoacyl tRNA synthetase complex-interacting multifunctional protein 1): (TS22, RNA in situ) PMID:10878614; (TS22, immunohistochemistry) PMID:10878614
- Lrrc10 (leucine rich repeat containing 10): (TS20, RNA in situ) PMID:17626279
- Dmpk (dystrophia myotonica-protein kinase): (TS22, RNA in situ) PMID:15598648
- Crabp1 (cellular retinoic acid binding protein I): (TS18, immunohistochemistry) PMID:21409183; (TS20, immunohistochemistry) PMID:21409183; 3 more
- Kcne2 (potassium voltage-gated channel, Isk-related subfamily, gene 2): (TS21, RNA in situ) PMID:11557234; (TS15, RNA in situ) PMID:11557234; 2 more
- Jag1 (jagged 1): (TS17, RNA in situ) PMID:10556292
- Fn1 (fibronectin 1): (TS20, immunohistochemistry) PMID:8937746; (TS23, immunohistochemistry) PMID:8937746; 2 more
- Gpx3 (glutathione peroxidase 3): (TS28, RNA in situ) PMID:9508085
- Smad2 (SMAD family member 2): (TS20, immunohistochemistry) PMID:12799085
- Timp4 (tissue inhibitor of metalloproteinase 4): (TS27, RNA in situ) PMID:12151094; (TS26, RNA in situ) PMID:12151094; 1 more
- Etv1 (ets variant 1): (TS23, RNA in situ) PMID:9285689
- Ctf1 (cardiotrophin 1): (TS23, immunohistochemistry) PMID:8625793
- Nkx2-5 (NK2 homeobox 5): (TS28, RNA in situ) PMID:9621431; (TS19, RNA in situ) PMID:16709898; 5 more
- Mir1b (microRNA 1b): (TS22, RNA in situ) PMID:21643937
- Crabp2 (cellular retinoic acid binding protein II): (TS20, immunohistochemistry) PMID:21409183; (TS18, immunohistochemistry) PMID:21409183; 3 more
- Arf6 (ARF GTPase 6): (TS23, RNA in situ) PMID:21069828
- Tfap2d (transcription factor AP-2, delta): (TS15, RNA in situ) PMID:12711551; (TS17, RNA in situ) PMID:12711551
- Fgf13 (fibroblast growth factor 13): (TS20, RNA in situ) PMID:9232594
- Hopx (HOP homeobox): (TS21, RNA in situ) PMID:14516659; (TS21, immunohistochemistry) PMID:14516659
- Angpt1 (angiopoietin 1): (TS20, RNA in situ) PMID:9204896; (TS19, RNA in situ) PMID:8980224
- Tgfbr2 (transforming growth factor, beta receptor II): (TS23, immunohistochemistry) PMID:9879710; (TS24, immunohistochemistry) PMID:9879710; 4 more
- Sdcbp (syndecan binding protein): (TS24, immunohistochemistry) PMID:23180153; (TS20, immunohistochemistry) PMID:23180153; 1 more
- Acta2 (actin alpha 2, smooth muscle, aorta): (TS15, immunohistochemistry) PMID:29618843; (TS17, immunohistochemistry) PMID:32151560; 1 more
- Vsnl1 (visinin-like 1): (TS22, immunohistochemistry) PMID:22138150; (TS28, immunohistochemistry) PMID:22138150
- Tnni2 (troponin I, skeletal, fast 2): (TS22, RNA in situ) PMID:26411676
- Pdlim1 (PDZ and LIM domain 1 (elfin)): (TS20, immunohistochemistry) PMID:11596114
- Ptn (pleiotrophin): (TS22, immunohistochemistry) PMID:7867507
- Cmya5 (cardiomyopathy associated 5): (TS25, RNA in situ) PMID:16407236
- Cacnb2 (calcium channel, voltage-dependent, beta 2 subunit): (TS23, immunohistochemistry) PMID:15108317
- Gja1 (gap junction protein, alpha 1): (TS25, immunohistochemistry) PMID:15721864; (TS17, immunohistochemistry) PMID:22683331
- Hsp90b1 (heat shock protein 90, beta (Grp94), member 1): (TS19, immunohistochemistry) PMID:9363855; (TS20, immunohistochemistry) PMID:9363855; 3 more
- S1pr1 (sphingosine-1-phosphate receptor 1): (TS20, immunohistochemistry) PMID:21668976; (TS17, immunohistochemistry) PMID:21668976

Further genes annotated to more specific terms (40):
- Popdc2 (popeye domain containing 2)
- Adm (adrenomedullin)
- Lmo7 (LIM domain only 7)
- Ednra (endothelin receptor type A)
- Igfbp5 (insulin-like growth factor binding protein 5)
- Pitx2 (paired-like homeodomain transcription factor 2)
- Cybb (cytochrome b-245, beta polypeptide)
- Myzap (myocardial zonula adherens protein)
- Scn1b (sodium channel, voltage-gated, type I, beta)
- Irx4 (Iroquois homeobox 4)
- Tbx2 (T-box 2)
- Pcgf1 (polycomb group ring finger 1)
- H19 (H19, imprinted maternally expressed transcript)
- Hey1 (hairy/enhancer-of-split related with YRPW motif 1)
- Ckb (creatine kinase, brain)
- Osr1 (odd-skipped related transcription factor 1)
- Col2a1 (collagen, type II, alpha 1)
- Mylpf (myosin light chain, phosphorylatable, fast skeletal muscle)
- Gsn (gelsolin)
- Irx5 (Iroquois homeobox 5)
- Postn (periostin, osteoblast specific factor)
- Rbp7 (retinol binding protein 7, cellular)
- Slit3 (slit guidance ligand 3)
- Bmp2 (bone morphogenetic protein 2)
- Wnt2 (WNT family member 2)
- Smpx (small muscle protein, X-linked)
- Tnnt2 (troponin T2, cardiac)
- Mtus1 (mitochondrial tumor suppressor 1)
- Esrra (estrogen related receptor, alpha)
- Actc1 (actin, alpha, cardiac muscle 1)
- Armh4 (armadillo-like helical domain containing 4)
- Srf (serum response factor)
- Bmp10 (bone morphogenetic protein 10)
- Rock2 (Rho-associated coiled-coil containing protein kinase 2)
- Spred2 (sprouty-related EVH1 domain containing 2)
- Atp2a2 (ATPase, Ca++ transporting, cardiac muscle, slow twitch 2)
- Adamts15 (ADAM metallopeptidase with thrombospondin type 1 motif 15)
- Nr2f2 (nuclear receptor subfamily 2, group F, member 2)
- Bmp7 (bone morphogenetic protein 7)
- Chst11 (carbohydrate sulfotransferase 11)
